Disease: hyperphosphatemia
Species: Mus musculus
Database: Rat Genome Database disease ontology annotations
Description: A phosphorus metabolism disease characterized by hyperphosphatemia and abnormal deposits of phosphate and calcium in joints and soft tissues, results from abnormal phosphorus metabolism and has material basis in mutations in the FGF23, GALNT3 or KL gene.
Identifier: DOID:0050459
Synonyms: hyperphosphatemias
Parent terms: is a phosphorus metabolism disease
Child terms with annotated genes: hyperphosphatemic familial tumoral calcinosis (3)
Evidence codes: IEP expression pattern; IMP mutant phenotype; ISO sequence orthology

Genes annotated directly (8):
- Acvrl1 (activin A receptor, type II-like 1): ISO from ClinVar PMID:12700602
- Fgf23 (fibroblast growth factor 23): ISO from CTD PMID:17710231
- Galnt3 (polypeptide N-acetylgalactosaminyltransferase 3): ISO from ClinVar PMID:15133511; ISO from CTD PMID:17710231
- Gnas (GNAS complex locus): ISO from ClinVar PMID:25741868
- Kl (klotho): ISO from CTD PMID:17710231
- Poc1a (POC1 centriolar protein A): ISO from ClinVar PMID:25741868
- Pth (parathyroid hormone): ISO from CTD PMID:12399635; ISO PMID:23211335; ISO PMID:23548309
- Slc34a1 (solute carrier family 34 (sodium phosphate), member 1): IEP PMID:18835926; IMP PMID:20418498
